Organism: Mus musculus
Source: Enrichr library CellMarker 2024
Set type: marker genes of a cell type
Resource: http://bio-bigdata.hrbmu.edu.cn/CellMarker/

Genes (19):
- Cd44 (CD44 antigen)
- Fcgr4 (Fc receptor, IgG, low affinity IV)
- Sell (selectin, lymphocyte)
- Cd3e (CD3 antigen, epsilon polypeptide)
- Ifng (interferon gamma)
- Pdcd1 (programmed cell death 1)
- Il7r (interleukin 7 receptor)
- Nell1 (NEL-like 1)
- Cxcr3 (C-X-C motif chemokine receptor 3)
- Fcgr2b (Fc receptor, IgG, low affinity IIb)
- Gzmb (granzyme B)
- Cd4 (CD4 antigen)
- Il2ra (interleukin 2 receptor, alpha chain)
- Lag3 (lymphocyte-activation gene 3)
- Thy1 (thymus cell antigen 1, theta)
- Tbx21 (T-box 21)
- Tigit (T cell immunoreceptor with Ig and ITIM domains)
- Foxp3 (forkhead box P3)
- Cxcr5 (C-X-C motif chemokine receptor 5)

Gene set: T Cell Spleen Mouse
